dilated cardiomyopathy
Rattus norvegicus, Rat Genome Database disease ontology annotations

An intrinsic cardiomyopathy that is characterized by an an enlarged heart and damage to the myocardium causing the heart to pump blood inefficiently.

Identifier: DOID:12930
Synonyms: congestive cardiomyopathies; congestive cardiomyopathy; dilated cardiomyopathies; LEFT VENTRICULAR DILATATION
Parent terms: is a intrinsic cardiomyopathy; is a Cardiomegaly
Child terms with annotated genes: dilated cardiomyopathy 3C (1); catecholaminergic polymorphic ventricular tachycardia 1 (10); dilated cardiomyopathy 2H (1); dilated cardiomyopathy 1OO (1); dilated cardiomyopathy 2I (1); dilated cardiomyopathy 2J (1); dilated cardiomyopathy 2K (1); dilated cardiomyopathy 2L (1); autosomal recessive dilated cardiomyopathy 2M (1); dilated cardiomyopathy 2C (1); dilated cardiomyopathy 2D (1); dilated cardiomyopathy 2E (1); dilated cardiomyopathy 2F (1); dilated cardiomyopathy 2G (1); Carvajal syndrome (2); 3-methylglutaconic aciduria type 5 (1); hypertrophic cardiomyopathy 25 (3); dilated cardiomyopathy 1C (1); dilated cardiomyopathy 1CC (1); dilated cardiomyopathy 1A (27); dilated cardiomyopathy 1D (3); dilated cardiomyopathy 1V (1); dilated cardiomyopathy 1AA (1); dilated cardiomyopathy 1H (8); dilated cardiomyopathy 1G (2); dilated cardiomyopathy 1I (2); dilated cardiomyopathy 1NN (2); dilated cardiomyopathy 1E (1); dilated cardiomyopathy 1Z (1); dilated cardiomyopathy 1GG (1); dilated cardiomyopathy 1L (1); dilated cardiomyopathy 1JJ (1); dilated cardiomyopathy 1P (1); dilated cardiomyopathy 1J (1); dilated cardiomyopathy 2B (1); dilated cardiomyopathy 1B (14); dilated cardiomyopathy 1X (1); dilated cardiomyopathy 1KK (2); dilated cardiomyopathy 1W (1); dilated cardiomyopathy 1DD (1); dilated cardiomyopathy 1HH (1); dilated cardiomyopathy 1M (1); dilated cardiomyopathy 1II (1); dilated cardiomyopathy 1O (1); dilated cardiomyopathy 1T (1); dilated cardiomyopathy 1EE (1); dilated cardiomyopathy 1S (10); dilated cardiomyopathy 1U (2); dilated cardiomyopathy 1R (1); dilated cardiomyopathy 1Y (2); dilated cardiomyopathy 1BB (2); dilated cardiomyopathy 1FF (1); dilated cardiomyopathy 2A (1); dilated cardiomyopathy 3B (2); dilated cardiomyopathy-hypergonadotropic hypogonadism syndrome (1); Dilated Cardiomyopathy with Left Ventricular Noncompaction (33); LONG-OLSEN-DISTELMAIER SYNDROME (1); Cardiac conduction disease with or without cardiomyoopathy (3); dilated cardiomyopathy 2N (1); dilated cardiomyopathy 10Q (1)
Evidence codes: IDA direct assay; IEP expression pattern; IMP mutant phenotype; ISO sequence orthology; ISS sequence or structural similarity

Genes annotated directly (286):
- Abcc9: ISO from ClinVar PMID:12166651; ISO from ClinVar PMID:17576681 | susceptibility, ISO PMID:15034580
- Abcc9_v1: susceptibility, ISO PMID:15034580
- Abra: ISO from CTD PMID:16243910
- Acad9: ISO from ClinVar PMID:25741868
- Acta1: ISO from ClinVar PMID:25741868
- Actc1: ISO from CTD; ISO from ClinVar PMID:10966831 | susceptibility, ISO PMID:9563954
- Actn2: ISO from ClinVar PMID:14567970
- Adrb1: IMP PMID:18287209; ISO from CTD PMID:9554809
- Adrb2: IDA PMID:18287209; ISO from CTD PMID:11986409
- Adss1: ISO from ClinVar PMID:25741868
- Agl (amylo-alpha-1,6-glucosidase and 4-alpha-glucanotransferase): ISO from ClinVar PMID:25741868
- Agt: treatment, IEP PMID:22120037
- Agtr1a: IMP PMID:20886512 | treatment, IEP PMID:22120037
- Agtr2: IEP PMID:22120037; ISO PMID:9815151
- Akap9: ISO from ClinVar PMID:23861362
- Alms1: ISO from CTD PMID:22447358; ISO from ClinVar PMID:25741868
- Alpk3: ISO from ClinVar PMID:25741868
- Ank2: ISO from ClinVar PMID:25741868
- Ankrd1: ISO from ClinVar PMID:16199547; ISO from ClinVar PMID:17576681; ISO PMID:19525294
- Apoe: susceptibility, ISO PMID:16714771
- Atm (ATM serine/threonine kinase): ISO from CTD PMID:24358288
- Axin2: IEP PMID:33092439; ISO from CTD PMID:29394407
- Bag3 (BAG cochaperone 3): ISO from ClinVar PMID:17576681; ISO from ClinVar PMID:21353195
- Bax: IEP PMID:26004897 | treatment, IEP PMID:23980359
- Bcl2: IEP PMID:26004897
- Bcl2l1: IEP PMID:26004897
- C16h10orf71: ISO from ClinVar PMID:25741868; ISS from MouseDO
- Cacnb2: ISO from ClinVar PMID:25741868
- Cacnb4: susceptibility, ISO PMID:29495422
- Cacng8: ISO PMID:26710323
- Calm1: ISO from ClinVar PMID:25741868
- Calr3: ISO from ClinVar PMID:25741868
- Camk2d: ISO from ClinVar PMID:25741868
- Cap2: ISO from ClinVar; ISS from MouseDO
- Casp3: IEP PMID:26004897
- Casp8: IEP PMID:26004897
- Casp9: IEP PMID:26004897
- Casz1: ISO from ClinVar PMID:25741868
- Cat: ISO PMID:10652196
- Ccdc110: ISO from ClinVar PMID:28492532
- Cd27: ISO from CTD PMID:12031769
- Cd36: ISO from CTD PMID:10981864
- Cd40: ISO PMID:9495297
- Cd70: ISO from CTD PMID:12031769
- Cdh2: ISO from ClinVar PMID:25741868
- Cdk8: susceptibility, ISO PMID:34815954
- Cep85l: ISO from ClinVar PMID:12610310
- Cfap97: ISO from ClinVar PMID:28492532
- Chrm2: ISO from ClinVar PMID:23408450; ISO from ClinVar PMID:28492532
- Col16a1 (collagen type XVI alpha 1 chain): ISO PMID:27936202
- Col1a2: ISO PMID:27936202
- Col23a1: ISO PMID:27936202
- Col3a1 (collagen type III alpha 1 chain): ISO from ClinVar PMID:22492385; ISO PMID:27936202
- Col4a5: ISO from ClinVar PMID:17576681; ISO PMID:27936202
- Col8a1: ISO PMID:27936202
- Col9a1: ISO PMID:27936202
- Comt: ISO from ClinVar PMID:28492532
- Creb1 (cAMP responsive element binding protein 1): ISO PMID:9616213
- Cryab (crystallin, alpha B): ISO from ClinVar PMID:19597569
- Cs: ISO PMID:10354207; ISO PMID:8252591
- Csf3: ISO from CTD PMID:17334414
- Csrnp1: ISO from CTD PMID:16243910
- Csrp3: ISO from ClinVar PMID:12507422; ISO PMID:12507422; ISO from ClinVar PMID:28492532; 1 more
- Ctf1: ISO from ClinVar PMID:11058912; ISO PMID:11058912; ISO from ClinVar PMID:24033266
- Ctnna3: ISO from ClinVar PMID:28492532
- Ctnnb1: ISO PMID:20376467; ISO from CTD PMID:29394407
- Cxcl1: IEP PMID:20868517
- Cxcr3: IDA PMID:15322218
- Cyp1a1: ISO PMID:26893848
- Cyp2c6: ISO PMID:26893848
- Des: ISO from ClinVar PMID:10430757; ISO PMID:10591032; ISO from ClinVar PMID:10717012; 2 more
- Dgkd: ISO from ClinVar PMID:25741868
- Dmd (dystrophin): IMP PMID:25310701; ISO from CTD PMID:11496434; ISO from ClinVar PMID:12359139; 3 more | severity, ISO PMID:20373002
- Dmd<em1Ang>: IMP PMID:25310701
- Dnaaf3: ISO from ClinVar PMID:22876777
- Dolk: ISO from ClinVar PMID:25741868
- Dot1l: ISO from ClinVar PMID:37827158
- Dsc2: IEP PMID:26708424; ISO from ClinVar PMID:16199547; ISO from ClinVar PMID:20400443; 1 more
- Dsg2: IEP PMID:26708424; ISO from ClinVar PMID:17105751; ISO PMID:18678517; 2 more
- Dsp: ISO from ClinVar PMID:10594734; ISO PMID:11063735
- Dtna: ISO from ClinVar PMID:24033266
- Dyrk1a: severity, IMP PMID:27056896
- Dysf: ISO from ClinVar PMID:11468312
- Ece1: ISO PMID:11145756
- Edn1: severity, ISO PMID:10026353
- Egfr: IMP PMID:22646904; ISO from CTD PMID:18599591
- Egln1: ISO PMID:18096761
- Elac2: ISO from ClinVar PMID:25741868
- Emd: ISO PMID:24997722; ISO from ClinVar PMID:25741868
- Erbb2: ISO PMID:12072561; ISS from MouseDO
- Eya4: ISO from ClinVar PMID:10769282; ISO PMID:15735644
- Fads2: treatment, ISO PMID:24284026
- Fas: IEP PMID:16761189; ISO from CTD PMID:17943461
- Faslg (Fas ligand): ISO from CTD PMID:17943461
- Fasn (fatty acid synthase): ISO from CTD PMID:26670611
- Fbn1: ISO from ClinVar PMID:16199547; ISO from ClinVar PMID:25741868
- Fhl2: ISO from ClinVar PMID:16199547; ISO from ClinVar PMID:17416352; ISO from ClinVar PMID:25741868
- Fhod3: ISO from ClinVar PMID:25741868
- Fkrp: ISO from ClinVar PMID:11741828; ISO PMID:15833432
- Fktn: ISO from ClinVar PMID:17597323; ISO from ClinVar PMID:25741868
- Flnc: ISO from ClinVar PMID:11977176; ISO from ClinVar PMID:15929027; ISO from ClinVar PMID:16199547
- Gaa (alpha glucosidase): ISO from ClinVar PMID:11071489
- Gata4: ISO from ClinVar PMID:25741868
- Gata5: ISO PMID:25543888
- Gata6: ISO from ClinVar PMID:25741868
- Gch1: ISO PMID:15698596
- Gdf1: ISO PMID:24275554
- Gja1: IEP PMID:26708424; ISO PMID:12619876
- Gnao1: ISO from ClinVar PMID:23993195
- Gnaq: ISO PMID:9811897; ISS from MouseDO
- Gnb1l: ISO from ClinVar PMID:28492532
- Gpd1l: ISO from ClinVar PMID:28492532
- Gpx1: ISO from CTD PMID:18940188 | susceptibility, ISO PMID:18940188
- Gsk3a: ISO from ClinVar PMID:28701297
- Gsk3b: ISO from ClinVar PMID:25741868
- H19: ameliorates, IMP PMID:28430627
- Hcn4: ISO from ClinVar PMID:25741868
- Hdac6: ISO from CTD PMID:35764897
- Hfe: susceptibility, ISO PMID:11040018
- Hnrnph2: ISO from ClinVar PMID:20308327; ISO from ClinVar PMID:25741868
- Hopx: ISO PMID:12920479
- Hp (haptoglobin): ISO PMID:16360363
- Igf1: ISO PMID:11934830
- Il10: IEP PMID:19242323
- Il13ra2: ISO PMID:18362439
- Ilk: ISO from ClinVar; ISS from MouseDO
- Irf4: ISO PMID:23589561
- Irx5: ISO PMID:16753336
- Isl1: ISO PMID:30536204
- Itgb1: ISO from CTD PMID:11884376
- Itgb1bp2: ISO PMID:12496958
- Jph2: ISO PMID:15541368; ISO from ClinVar PMID:25741868
- Jup: ISO from ClinVar PMID:20031617; ISO from ClinVar PMID:21859740
- Kras: ISO PMID:15864294
- Lama2: ISO from ClinVar PMID:25741868
- Lama4: ISO from ClinVar PMID:23861362
- Lamp2: ISO from ClinVar PMID:17576681; ISO from ClinVar PMID:21415759
- Lck: ISO PMID:17711737
- Ldb3: ISO PMID:14660611; ISO from ClinVar PMID:14662268; ISO from ClinVar PMID:15668942; 1 more
- Lef1: ISO PMID:16738313
- Lepr: susceptibility, ISO PMID:19337797
- Lmna: ISO from ClinVar PMID:10080180; ISO from CTD PMID:10580070; ISO PMID:17446932; 32 more | severity, ISO PMID:12628721
- Lonp1: ISO from ClinVar PMID:25741868
- Lpl: ISO from ClinVar PMID:28492532
- Lrrc10: ISO from ClinVar PMID:28032242; ISO from ClinVar PMID:28166811; ISO from ClinVar PMID:28492532; 1 more
- Ltbp2: treatment, IMP PMID:31512380
- Lztr1: ISO from ClinVar PMID:17576681
- Map2k5: ISO PMID:11387209
- Map3k7: ISO PMID:27249171
- Mas1: treatment, IEP PMID:22120037
- Med1: ISO PMID:27548259; ISS from MouseDO
- Mef2a: ISO PMID:16469744
- Mef2c: ISO PMID:16469744
- Mfn1: ISO PMID:22052916
- Mfn2: ISO PMID:22052916
- Mib1 (MIB E3 ubiquitin protein ligase 1): ISO from ClinVar PMID:25741868
- Mipep (mitochondrial intermediate peptidase): ISO from ClinVar PMID:25741868
- Mir675: ameliorates, IEP PMID:28430627
- Mmp1: ISO PMID:12167381 | severity, ISO PMID:17178334
- Mmp13: ISO PMID:16037568
- Mmp14: ISO PMID:16037568
- Mmp2: ISO PMID:16037568
- Mras: ISO from ClinVar PMID:25741868
- Msh2: ISO from ClinVar PMID:25186627
- mt-Nd4: ISO from ClinVar PMID:24088041
- mt-Nd4l: ISO from ClinVar PMID:24088041
- Mtpn: ISO PMID:8508536
- Mutyh: ISO from ClinVar PMID:15236166
- Mybpc3: ISO from ClinVar PMID:11499718; ISO from ClinVar PMID:12788380
- Myh6: ISO from CTD PMID:15998695; ISO from ClinVar PMID:15998695; ISS from MouseDO
- Myh7: ISO from ClinVar PMID:10662815; ISO from CTD PMID:11986409; ISO from ClinVar PMID:15769782; 1 more | onset, ISO PMID:11106718
- Myl2 (myosin light chain 2): ISO from ClinVar PMID:18533079; ISO from ClinVar PMID:24033266
- Mylk3: ISO from ClinVar PMID:25741868
- Myocd: ISO PMID:12920479; ISS from MouseDO
- Mypn: ISO from ClinVar PMID:18006477; ISO from ClinVar PMID:22286171
- Ncaph2: ISO from ClinVar PMID:10545952
- Nebl: ISO from ClinVar PMID:11140941; ISO from ClinVar PMID:16199547 | susceptibility, ISO PMID:11140941
- Nedd4l: ISO from ClinVar PMID:28701297
- Nexn: ISO from ClinVar PMID:19881492
- Nf1: ISO from ClinVar PMID:10712197
- Nfatc4: ISO PMID:12939651
- Nkx2-5: ISO from ClinVar PMID:25741868; ISO from CTD PMID:28973413
- Nos2: ISO PMID:15698596 | severity, ISO PMID:12123766
- Nppa: ISO from CTD PMID:11986409; ISO PMID:24275554
- Nppb: ISO from CTD PMID:16762803; ISO PMID:18068619 | ameliorates, ISO PMID:24275554
- Nr3c2: ISO from CTD PMID:21321305
- Nrap: ISO from ClinVar PMID:25741868
- Obscn: ISO PMID:15345656
- Pagr1: ISO from ClinVar PMID:28492532
- Pdcd1: ISO PMID:14595408; ISS from MouseDO
- Pde9a: ISO PMID:25799991
- Pdlim3: ISO from ClinVar PMID:16199547; ISO from ClinVar PMID:17254821; ISO from ClinVar PMID:24033266
- Pgf: ISO PMID:21900081
- Pkp2: ISO from ClinVar PMID:20400443; ISO from ClinVar PMID:23396983
- Plekhm2: ISO from ClinVar PMID:16199547; ISO from ClinVar PMID:17576681
- Pln: ISO from ClinVar PMID:12610310
- Pole: ISO from ClinVar PMID:26467025
- Ppargc1a: treatment, IDA PMID:19242323
- Ppp1ca: ISO PMID:12024026
- Ppp1r13l: ISO from ClinVar PMID:25741868
- Ppp3r1: ISO PMID:15012912; ISS from MouseDO
- Prdm16: ISO from ClinVar PMID:23768516; ISO from ClinVar PMID:25741868
- Prkag2: ISO from ClinVar PMID:25741868
- Prkca: ISO PMID:9918525
- Prkcb: ISO PMID:9918525
- Psen1: ISO from CTD PMID:17186461
- Psen2: ISO from ClinVar; ISO from CTD PMID:17186461; ISO from ClinVar PMID:20458010
- Ptpn11: ISO PMID:18316486; ISO from ClinVar PMID:18759865; ISS from MouseDO
- Ptpn14: ISO from ClinVar PMID:32641753
- Rac1: ISO from CTD PMID:16155095
- Raf1: ISO from CTD PMID:24777450; ISO from ClinVar PMID:24777450
- Ranbp1 (RAN binding protein 1): ISO PMID:25341891
- Rbfox1: ISO PMID:28949795
- Rbfox2: ISO PMID:25753418
- Rbm20: ISO from ClinVar PMID:18585512; ISO from ClinVar PMID:19712804; ISO PMID:22466703 | severity, ISO PMID:19712804
- Rbp4: onset, ISO PMID:19926600
- Rbpj: ISO PMID:10600520
- Renbp: ISO from CTD PMID:12612874
- Rpl3l: ISO from ClinVar PMID:25741868
- Rps6kb1: IEP PMID:16043946
- RT1-Bb: ISO PMID:9220309
- Ryr2: ISO from ClinVar PMID:17576681; ISO from ClinVar PMID:23861362
- S100b: ISO PMID:18068619
- Sbds: ISO from ClinVar PMID:12496757
- Scn4b: ISO from ClinVar PMID:25741868
- Scn5a: ISO from ClinVar PMID:10807545; ISO from ClinVar PMID:10966831; ISO from ClinVar PMID:11804990
- Sdha: ISO from CTD; ISO from ClinVar PMID:10976639
- Sgcb: ISO from ClinVar PMID:12566530; ISO from ClinVar PMID:25741868
- Sgcd: ISO from ClinVar PMID:23861362; ISO from ClinVar PMID:25741868
- Shbg: ISO from CTD PMID:25996886
- Sik1: ISO from CTD PMID:16243910
- Sin3a: ISO from ClinVar PMID:25741868
- Slc22a5: ISO from ClinVar PMID:20074989; ISO from CTD PMID:21641380; ISO from ClinVar PMID:25741868
- Slc25a4: ISO from ClinVar PMID:28492532
- Slc5a6: ISO from ClinVar PMID:25741868
- Slc8a1: ISO PMID:23436819
- Snta1: ISO from ClinVar PMID:23861362
- Sod2: ISO PMID:10425186; ISO PMID:11677043; ISO from CTD PMID:16155095; 1 more
- Sos1: ISO from ClinVar PMID:21340158; ISO from ClinVar PMID:25741868
- Sp4: ISO PMID:15972724
- Srf: ISO PMID:16260633; ISS from MouseDO
- Tab2: ISO from ClinVar PMID:25741868; ISO PMID:34990405
- Taf1a: ISO from ClinVar PMID:25741868
- Tafazzin: ISO from ClinVar PMID:11896212; ISO PMID:11896212
- Tbc1d10b: ISO from ClinVar PMID:28492532
- Tbx19: ISO from ClinVar PMID:25741868
- Tbx20: ISO from ClinVar PMID:17576681; ISS from MouseDO
- Tbx21: ISO PMID:29564567
- Tbx5: ISO from ClinVar PMID:16183809
- Tbx6: ISO from ClinVar PMID:28492532
- Tcap: ISO from ClinVar PMID:10655062
- Tcf7l2: ISO from CTD PMID:29394407
- Tfap2a: ISO PMID:14752511
- Tgfb3: ISO from ClinVar PMID:25741868
- Tkfc: ISO from ClinVar PMID:25741868
- Tmem43: ISO from ClinVar PMID:16783378; ISO from ClinVar PMID:25741868
- Tmpo: ISO from CTD PMID:16247757; ISO from ClinVar PMID:23861362
- Tnf: ISO PMID:14984724; ISS from MouseDO
- Tnfrsf4: ISO from CTD PMID:12031769
- Tnfrsf8: ISO from CTD PMID:12031769
- Tnfrsf9: ISO from CTD PMID:12031769
- Tnfsf4: ISO from CTD PMID:12031769
- Tnfsf8: ISO from CTD PMID:12031769
- Tnfsf9: ISO from CTD PMID:12031769
- Tnnc1: ISO from ClinVar PMID:25741868
- Tnni3: ISO from ClinVar PMID:10098965; ISO from ClinVar PMID:10806205; ISO from ClinVar PMID:11735257; 2 more
- Tnni3k: ISO from ClinVar PMID:25741868
- Tnnt1: ISO from ClinVar PMID:18414213
- Tnnt2: ISO from ClinVar PMID:10085122; ISO from ClinVar PMID:10777366; ISO from ClinVar PMID:11684629; 2 more
- Tp53 (tumor protein p53): IEP PMID:26004897
- Tpm1: ISO from ClinVar PMID:07729014; ISO from ClinVar PMID:10400910; ISO from ClinVar PMID:11106625
- Trdn: ISO from ClinVar PMID:10497235; ISO PMID:17400717
- Trpa1: severity, IMP PMID:37219522
- Trpm4: ISO from ClinVar PMID:25741868
- Ttn: ISO from ClinVar PMID:10051295; ISO from CTD PMID:11846417; ISO from ClinVar PMID:12145747; 2 more
- Tubb5: ISO from CTD PMID:16155095
- Txn1: ISO PMID:12870673
- Txnrd2 (thioredoxin reductase 2): ISO from ClinVar PMID:16199547
- Ube2i: ISO PMID:23360823
- Ucn: ISO PMID:11087261; ISO PMID:14577573
- Ucp1: ISO from CTD PMID:26670611
- Vcl: ISO from ClinVar PMID:11815424; ISO PMID:16236538; ISO from ClinVar PMID:16949038
- Wdr12: ISO from CTD PMID:25915632
- Zbtb17: ISO from ClinVar PMID:25741868
- Zfp764l1 (zinc finger protein 764 like 1): ISO from ClinVar PMID:28492532
- Zfpm2: ISO PMID:18658259; ISO PMID:25196150

Genes annotated directly: ISO from ClinVar (12):
Kmt2a, Scn2b, Cacna1c, Stk38, Tcf12, Ctcf, Taf10, Klf5, Ints1, Sema3e, Kcne2, Cog4

Genes annotated directly: ISS from MouseDO (27):
Cenpf Cox7a1 Ctsl Dag1 Dicer1 Dnm1l Esrrb Lmod2 Mdm4 Mrgprd Mtif3 Ncoa6 Nr2f2 Pdlim5 Phc1 Ppp3ca Prox1 Ptger4 Rab1a Rbm24 Rtf1 Rxra Sdhaf4 Snai1 Timp3
Tmod1 Yme1l1

Shown not to apply (4):
- Ace (angiotensin I converting enzyme): no association, ISO PMID:9270088
- Agt : no association, ISO PMID:9270088
- Itpr1 (inositol 1,4,5-trisphosphate receptor, type 1): no association, ISO PMID:8567977
- Ldb3 : no association, ISO PMID:26419279

Further genes annotated to more specific terms (31):
Rapgef5, Aifm1, Bag5, Get3, Myh7b, RT1-Ba, Myzap, Trpc5, Vezf1, Tsc2, Flii, Popdc2, Myl3, Mylk2, Unc45b, Adrb3, Rragc, Casq2, Gatad1, Stat3, Asic2, Gjb3, Cyp11b3, Cbl, Colgalt1,
Nfatc2, Snrnp48, Med12, Ppcs, Syne1, Dnajc19
